Cell type: Dct1-2, Kidney
Species: Mus musculus
Database: singleCellBase
Papers: Fluid-electrolyte homeostasis requires histone deacetylase function
Tissue: Kidney

Markers, PMID 32673289 (2):
- Slc12a3 (solute carrier family 12, member 3)
- Wnk1 (WNK lysine deficient protein kinase 1)
